Organism: Homo sapiens
Source: Rat Genome Database disease ontology annotations
Evidence codes: IAGP association of genotype and phenotype

Genes annotated directly (1):
- AR (androgen receptor): IAGP from ClinVar PMID:17970778; IAGP from ClinVar PMID:25741868

Disease: Lubs Syndrome
Identifier: DOID:9003315
Synonyms: Pseudohermaphroditism, Incomplete Male, Type I; Rosewater syndrome; Type I familial incomplete male pseudohermaphroditism
Parent terms: is a syndrome; is a androgen insensitivity syndrome
